Organism: Homo sapiens
Source: ChEA3 tissue library, pancreas
Content: genes co-expressed with the factor in samples of this tissue

Co-expressed genes (300):
RBM42, ARHGDIA, PTBP1, SGTA, AKT1S1, RALY, DDX54, PEX14, CHERP, RAVER1, KLF16, ABHD8, ZNF628, GGN, SCYL1, TRAF7, ZNF574, TSSK6, WIZ, ADRM1, SH3GL1, TAF6, TAB1, TWF2, AC112497.1,
GNB2, SCAF1, PRKCSH, ZNF672, SAMD1, NELFB, GRINA, HSPBP1, TRIM28, MEN1, SLC25A10, TMEM250, GMEB2, MED16, ATAD3A, THAP4, ZNF777, MAP7D1, SLC10A3, TMEM129, STRN4, ZNF787, ORAI1, SDF4, GPS1,
RPUSD1, C19orf47, RAD23A, SART1, CORO1B, CHMP1A, ARAF, BSG, PEX10, AP2A1, MAZ, PPP6R1, RAB1B, MLST8, B4GALT2, MAP1S, SPINDOC, BAG6, TBL3, EEFSEC, DOHH, UPF1, NCLN, PIK3R2, CNOT3,
BCL9L, ZNF282, MBOAT7, ZBTB42, SETD1A, NOC4L, MLLT1, VARS1, ZNF865, SLC39A1, GPR137, KHSRP, ZNF768, PSMD3, RPS6KA4, WDR24, KLC2, ALDOA, CPTP, ZNF408, TBC1D10B, MAF1, RELA, RTN4R, ZNF837,
SCAMP4, SMPD4, GJD3, SLC25A22, EHD1, KCTD17, HACL2, HPS6, TLNRD1, NACC1, YDJC, U2AF2, SIGMAR1, ZMYND19, SNAPC2, C11orf24, CTU1, ENTREP3, HGH1, PPP2R1A, POLD1, MEX3D, COASY, PFKP, SKI,
NELFA, BOK, FBRS, PELP1, NR1H2, PEDS1-UBE2V1, REPIN1, C11orf68, ERF, SNX8, SF3B4, DVL2, PPP1CA, PCIF1, UBTD1, HSF1, FPGS, MRPL38, TMEM115, PACSIN3, CHST14, PRCC, ATP6V0C, PPP5C, VAC14,
HCFC1, MCM5, NSUN5, GPAA1, UBE2M, ARHGEF18, PYCR1, POLR2E, SEPTIN9, CIZ1, PPP1R26, RAB11B, SF3A2, PKN1, CHMP6, RNF26, KEAP1, ZNF598, DDA1, H2AX, TMEM201, PUF60, AP5B1, NR2F6, SORBS3,
CANT1, MAPK7, SOX12, PAQR4, ZNF696, DNAAF5, THOP1, PPP4C, IRAK1, TEDC2, IGSF8, CENPB, TMEM184B, TMUB1, PRMT2IP, NRM, PPP1R14B, CTU2, GALK1, HYAL2, ARMC7, TIGD5, RBM14, MEPCE, UBL4A,
RNH1, TMEM256-PLSCR3, TSC22D4, SLC33A2, RCE1, FIZ1, ZNRF2P1, PTPN23, ZNF213, ELL, TOMM40, ARMC6, ARHGAP39, SLC4A2, VEGFB, FBXW9, TMEM132A, ZYX, CASKIN2, MBD3, RNF126, ZNF358, SPNS1, SYNGR2, ATP5MF-PTCD1,
SPATA2L, CDIPT, CDT1, ESS2, ATG4D, RNF44, CAPN1, KIAA2013, FARSA, TUBB4B, RNF208, ADISSP, PYCR3, OTUB1, SF1, CIC, MRPL4, CDK2AP2, BOP1, CDK16, ZFPL1, ATG9A, DHX37, NCKIPSD, MVB12A,
PAK4, RNF40, IFRD2, SLC35E4, ZNF512B, GRWD1, RPTOR, MAEA, PRR12, SLC2A8, RUSC1, THEM6, UBE2J2, SHB, PDF, RFX1, EMD, HNRNPUL1, GIT1, TAF4, MAP3K11, SHISA5, INTS15, MGAT4B, CNPPD1,
LRFN3, PPDPF, GTF2F1, TARBP2, GTF3C5, TTLL12, TMEM102, IRF2BP1, SLC25A1, DBNDD1, PTDSS2, NLRX1, SLC38A12, ZNF579, MARVELD1, ZC3H18, GTPBP6, FLOT2, SRM, PWWP2B, KCTD5, ALG12, CPNE1, MED25, CFL1

Transcription factor: ZBTB45 (zinc finger and BTB domain containing 45)
